microRNA set: malate metabolic process
Species: Homo sapiens
Database: miEAA, miRPathDB GO Biological process mature

microRNAs (1):
hsa-miR-34a-5p
